# transforming growth factor beta binding

Organism: Canis lupus familiaris
Source: Gene Ontology annotations
Aspect: molecular function
Evidence codes: IBA biological aspect of ancestor; IEA electronic annotation

Binding to TGF-beta, transforming growth factor beta, a multifunctional peptide that controls proliferation, differentiation and other functions in many cell types.

Genes annotated directly (1):
- TGFBR3 (transforming growth factor beta receptor 3): contributes to, IBA | enables, IEA

Genes annotated directly: enables, IBA; IEA (4):
- TGFBR2 (transforming growth factor beta receptor 2)
- VASN (vasorin)
- WFIKKN1 (WAP, follistatin/kazal, immunoglobulin, kunitz and netrin domain containing 1)
- WFIKKN2 (WAP, follistatin/kazal, immunoglobulin, kunitz and netrin domain containing 2)

Genes annotated directly: enables, IEA (8):
- ACVR1 (activin A receptor type 1)
- ENG (endoglin)
- LRRC32 (leucine rich repeat containing 32)
- LTBP1 (latent transforming growth factor beta binding protein 1)
- LTBP3 (latent transforming growth factor beta binding protein 3)
- LTBP4 (latent transforming growth factor beta binding protein 4)
- NRROS (negative regulator of reactive oxygen species)
- TGFB3 (transforming growth factor beta 3)

Identifier: GO:0050431
Synonyms: TGF-beta binding; TGFbeta binding
Parent terms: is a growth factor binding; is a cytokine binding
